# congenital myopathy 4B

Organism: Saccharomyces cerevisiae S288C
Source: Alliance of Genome Resources disease annotations
Evidence codes: IEA electronic annotation

A congenital myopathy that is characterized by the onset of muscle weakness in infancy or early childhood and that has material basis in homozygous or compound heterozygous mutation in the alpha-tropomyosin-3 gene (TPM3) on chromosome 1q21.

Associated genes (1):
- TPM1 (tropomyosin TPM1): implicated via orthology, IEA based on TPM3 (Hsa)

Identifier: DOID:0110926
Synonyms: autosomal recessive congenital myopathy 4B; cap myopathy, TPM3-related; CMYO4B; CMYP4B; NEM1; nemaline myopathy 1
Parent terms: is a autosomal recessive disease; is a congenital myopathy; is a nemaline myopathy
